plasma membrane (part 10 of 10)
Homo sapiens, Gene Ontology annotations

The membrane surrounding a cell that separates the cell from its external environment. It consists of a phospholipid bilayer and associated proteins.

Identifier: GO:0005886
Synonyms: cell membrane; cellular membrane; cytoplasmic membrane; plasmalemma
Parent terms: is a membrane; part of cell periphery
Child terms with annotated genes: cornified envelope (60); immunological synapse (53); phagocytic cup (31); external side of plasma membrane (386); cytoplasmic side of plasma membrane (178); lateral plasma membrane (72); extrinsic component of plasma membrane (104); leading edge membrane (189); cell trailing edge membrane (2); growth cone membrane (8); sarcolemma (140); cell body membrane (31); tetraspanin-enriched microdomain (10); sperm plasma membrane (13); plasma membrane region (1373); plasma membrane protein complex (666); apical plasma membrane urothelial plaque (4)
Aspect: cellular component
Further genes annotated only to more specific terms: 430
Evidence codes: EXP inferred from experiment; HDA high-throughput direct assay; IBA biological aspect of ancestor; IC inferred by curator; IDA direct assay; IEA electronic annotation; IGI genetic interaction; IMP mutant phenotype; IPI physical interaction; ISM sequence model; ISS sequence or structural similarity; NAS non-traceable author statement; RCA reviewed computational analysis; TAS traceable author statement

Genes annotated directly: located in, TAS, continued:
TCN2 JAK3 GRIP2 RPS27A VAMP4 PROS1 EXOC4 APOE MGST1 MUC5B GNB3 RGS5 SLC2A6 BTNL2 RAB37 PLEKHA4 MUC5AC GNAT3 FGB KIAA1549 KCNMB1 PRLR NCK1 SLC34A3 RTN3
WNT3A WASL LAMTOR2 F7 NUCLEOLIN UBB BTNL8 EXOC2 BMF FGG RAB18 WNT7A IL1RN KCNC4 ADAM15 BTNL9 IFI6 TGFBI HSPG2 PMEPA1 PHACTR2 ADAM19 PLET1 ABHD3 GOLGA4
F10 SYNGR1 CATSPERD SI CATSPERG CLIP1 CATSPERB ITGA9 RABGGTA KLKB1 ABCF2 WNT1 RAB6A LRFN1 MUC3B RGS10 GRK6 SPRY1 GXYLT2 RGS16 RGS17 KNG1 TAB2 RGS19 DGKE
BTN2A2 GBA2 REN PAK3 HGSNAT RAB31 SPRY2 SLC18A3 TSC1 MUC3A HRG TRPC4AP WNT5B TFPI TGM5 SLC44A3 TNFRSF13C CATSPER4 NDUFC2 APOA1 UBR4 F8 CACNA1B NBEAL2 MANBA
BRI3 SERPINE1 SERPINB12 UBC TOM1 CACNA2D2 PRCP HMMR ATAD3B EXOC6 ABHD12 LRFN4 DNAL4 SPPL2A PRKCI F5 MGLL RAB24 SLC32A1 WNT3 WNT5A ETV6 DGAT1 FGA F12
RGS4 GLIPR1 SLITRK5 RABGGTB

Genes annotated directly: located in, TAS; IEA (155):
ABHD6, ACHE, APLP2, ART3, ART4, ATP13A4, ATP13A5, CACNA1I, CACNB1, CACNG2, CACNG3, CACNG6, CACNG7, CAPNS1, CAPNS2, CATSPER1, CATSPER2, CD244, CDH10, CDH11, CDH12, CDH17, CDH18, CDH19, CDH24,
CDH7, CDH8, CDH9, CDK5R1, CNTN3, COL23A1, CYSTM1, DIO3, DISP2, DLGAP1, DLGAP2, DLGAP3, ENPP4, FOLH1B, FRS3, FXYD1, GJA10, GJD2, GNA12, GNA13, GNG10, GNG11, GNG12, GNG13, GNG2,
GNG3, GNG5, GNG7, GNG8, GPC2, GPC4, GPC5, GPC6, GPR132, HLA-DPB1, HLA-DQB1, HLA-DQB2, HLA-DRB4, HLA-DRB5, HSPA8, IQGAP2, ITGA7, ITGA8, ITGB5, ITGB7, KCNIP2, KCNMA1, KCNQ4, KCNV2, KLB,
LPAR5, LPCAT1, LRFN3, LY6D, LY6G6C, LY6G6D, LY6G6F, LYPD1, LYPD2, LYPD4, LYPD6B, MUC13, MUC15, MUC16, MUC17, NFAM1, NTN4, OMG, OR10X1, OR11A1, OR11H4, OR11H6, OR2A25, OR2A7, OR9G1,
PARD6G, PDE6A, PIK3AP1, PLIN2, PRKCQ, PRX, PTPN3, RAB44, RAB4B, RAB9B, RGS13, RGS8, RHOD, ROBO2, SCARF1, SLC12A5, SLC17A7, SLC8B1, SLC9B1, SLCO4A1, SLCO4C1, SPRN, STAP2, TAS2R1, TAS2R10,
TAS2R13, TAS2R14, TAS2R19, TAS2R20, TAS2R3, TAS2R30, TAS2R31, TAS2R39, TAS2R4, TAS2R40, TAS2R41, TAS2R42, TAS2R43, TAS2R45, TAS2R46, TAS2R5, TAS2R50, TAS2R60, TAS2R7, TAS2R8, TAS2R9, TECTA, TECTB, TGOLN2, TMEM219,
TNFRSF18, TNFSF18, TREML2, VNN1, VNN2

Genes annotated directly: located in, ISS (13):
SHROOM2 CACNG1 BTBD17 RYR2 MAPK3 RAB26 SFRP1 NBEA SHANK2 STAT3 MAPK1 MAPK10 CAPN10

Genes annotated directly: located in, IDA (117):
- ABRA (actin binding Rho activating protein)
- ACTL6A (actin like 6A)
- AKAP12 (A-kinase anchoring protein 12)
- AKR1B10 (aldo-keto reductase family 1 member B10)
- AKR1B15 (aldo-keto reductase family 1 member B15)
- ANKIB1 (ankyrin repeat and IBR domain containing 1)
- ANKRA2 (ankyrin repeat family A member 2)
- ANKRD20A1 (ankyrin repeat domain 20 family member A1)
- ARAF (A-Raf proto-oncogene, serine/threonine kinase)
- ARHGAP19 (Rho GTPase activating protein 19)
- ARHGAP45 (Rho GTPase activating protein 45)
- ARHGEF11 (Rho guanine nucleotide exchange factor 11)
- ARHGEF15 (Rho guanine nucleotide exchange factor 15)
- ARHGEF26 (Rho guanine nucleotide exchange factor 26)
- ARHGEF5 (Rho guanine nucleotide exchange factor 5)
- ARMH1 (armadillo like helical domain containing 1)
- ASH2L (ASH2 like, histone lysine methyltransferase complex subunit)
- ATG3 (autophagy related 3)
- ATP23 (ATP23 metallopeptidase and ATP synthase assembly factor homolog)
- C1orf116 (chromosome 1 open reading frame 116)
- CALD1 (caldesmon 1)
- CASKIN2 (CASK interacting protein 2)
- CAST (calpastatin)
- CAVIN2 (caveolae associated protein 2)
- CCDC124 (coiled-coil domain containing 124)
- CCDC70 (coiled-coil domain containing 70)
- CCDC93 (CCC complex scaffolding subunit CCDC93)
- CDAN1 (codanin 1)
- CFLAR (CASP8 and FADD like apoptosis regulator)
- CGN (cingulin)
- CLIC2 (CLIC family member 2)
- CLIC5 (CLIC family member 5)
- COG3 (component of oligomeric golgi complex 3)
- CPPED1 (calcineurin like phosphoesterase domain containing 1)
- DCT (dopachrome tautomerase)
- DIAPH3 (diaphanous related formin 3)
- DOK2 (docking protein 2)
- DRC4 (dynein regulatory complex subunit 4)
- ENO3 (enolase 3)
- EVI2A (ecotropic viral integration site 2A)
- FASN (fatty acid synthase)
- FBXL2 (F-box and leucine rich repeat protein 2)
- FGD1 (FYVE, RhoGEF and PH domain containing 1)
- FGD5 (FYVE, RhoGEF and PH domain containing 5)
- FLNB (filamin B)
- GAPDH (glyceraldehyde-3-phosphate dehydrogenase)
- GAPVD1 (GTPase activating protein and VPS9 domains 1)
- GLO1 (glyoxalase I)
- GTSE1 (G2 and S-phase expressed 1)
- HARBI1 (harbinger transposase derived 1)
- HCLS1 (hematopoietic cell-specific Lyn substrate 1)
- HDAC11 (histone deacetylase 11)
- HMGCS1 (3-hydroxy-3-methylglutaryl-CoA synthase 1)
- IFIT5 (interferon induced protein with tetratricopeptide repeats 5)
- KANSL2 (KAT8 regulatory NSL complex subunit 2)
- KLC2 (kinesin light chain 2)
- KLK7 (kallikrein related peptidase 7)
- MAP2K1 (mitogen-activated protein kinase kinase 1)
- MAPK8IP1 (mitogen-activated protein kinase 8 interacting protein 1)
- MCF2 (MCF.2 cell line derived transforming sequence)
- MEFV (MEFV innate immunity regulator, pyrin)
- MISP (mitotic spindle positioning)
- MYH11 (myosin heavy chain 11)
- MYLK (myosin light chain kinase)
- MYO10 (myosin X)
- NAP1L2 (nucleosome assembly protein 1 like 2)
- NAPG (NSF attachment protein gamma)
- NHSL3 (NHS like 3)
- NIBAN2 (niban apoptosis regulator 2)
- NID2 (nidogen 2)
- NRSN2 (neurensin 2)
- PAIP1 (poly(A) binding protein interacting protein 1)
- PAK4 (p21 (RAC1) activated kinase 4)
- PDAP1 (PDGFA associated protein 1)
- PDE4A (phosphodiesterase 4A)
- PDE4D (phosphodiesterase 4D)
- PDE9A (phosphodiesterase 9A)
- PDZD2 (PDZ domain containing 2)
- PHLDB2 (pleckstrin homology like domain family B member 2)
- PIGN (phosphatidylinositol glycan anchor biosynthesis class N)
- PLAA (phospholipase A2 activating protein)
- POLE (DNA polymerase epsilon, catalytic subunit)
- PPP6R3 (protein phosphatase 6 regulatory subunit 3)
- PRKD3 (protein kinase D3)
- PSMC5 (proteasome 26S subunit, ATPase 5)
- RASAL3 (RAS protein activator like 3)
- RC3H1 (ring finger and CCCH-type domains 1)
- RCCD1 (RCC1 domain containing 1)
- RIGI (RNA sensor RIG-I)
- RNF146 (ring finger protein 146)
- RRP12 (ribosomal RNA processing 12 homolog)
- S100A3 (S100 calcium binding protein A3)
- SCEL (sciellin)
- SDE2 (spliceosome associated SDE2)
- SIPA1L1 (signal induced proliferation associated 1 like 1)
- SPG11 (SPG11 vesicle trafficking associated, spatacsin)
- SPPL3 (signal peptide peptidase like 3)
- STAMBP (STAM binding protein)
- STX18 (syntaxin 18)
- SYVN1 (synoviolin 1)
- TIGD7 (tigger transposable element derived 7)
- TM4SF20 (transmembrane 4 L six family member 20)
- TMCO5A (transmembrane and coiled-coil domains 5A)
- TMEM47 (transmembrane protein 47)
- TRAIP (TRAF interacting protein)
- UBE2C (ubiquitin conjugating enzyme E2 C)
- USP29 (ubiquitin specific peptidase 29)
- VIL1 (villin 1)
- VMA22 (vacuolar ATPase assembly factor VMA22)
- VPS36 (vacuolar protein sorting 36 homolog)
- XPC (XPC complex subunit, DNA damage recognition and repair factor)
- XRN1 (5'-3' exoribonuclease 1)
- YOD1 (YOD1 deubiquitinase)
- ZBTB33 (zinc finger and BTB domain containing 33)
- ZDHHC22 (zDHHC palmitoyltransferase 22)
- ZNF185 (zinc finger protein 185 with LIM domain)
- ZNF655 (zinc finger protein 655)

Genes annotated directly: is active in, IBA | located in, IDA; IEA (41):
- MARCKSL1 (MARCKS like 1)
- OR2C3 (olfactory receptor family 2 subfamily C member 3)
- CD2AP (CD2 associated protein)
- GPR160 (G protein-coupled receptor 160)
- MRGPRF (MAS related GPR family member F)
- APBB1IP (amyloid beta precursor protein binding family B member 1 interacting protein)
- PCDHGB2 (protocadherin gamma subfamily B, 2)
- OR13C5 (olfactory receptor family 13 subfamily C member 5)
- TACSTD2 (tumor associated calcium signal transducer 2)
- CHIC2 (cysteine rich hydrophobic domain 2)
- CLTB (clathrin light chain B)
- ASAP2 (ArfGAP with SH3 domain, ankyrin repeat and PH domain 2)
- ADAM28 (ADAM metallopeptidase domain 28)
- GAPT (GRB2 binding adaptor protein, transmembrane)
- FNBP1 (formin binding protein 1)
- CLCN5 (Cl-/H+ antiporter 5)
- ARVCF (ARVCF delta catenin family member)
- SORBS1 (sorbin and SH3 domain containing 1)
- ATP6V0A2 (ATPase H+ transporting V0 subunit a2)
- PTCH2 (patched 2)
- TEC (tec protein tyrosine kinase)
- GPRIN1 (G protein regulated inducer of neurite outgrowth 1)
- GPR174 (G protein-coupled receptor 174)
- OR10P1 (olfactory receptor family 10 subfamily P member 1)
- ARHGAP17 (Rho GTPase activating protein 17)
- OR6C6 (olfactory receptor family 6 subfamily C member 6)
- MAS1L (MAS1 proto-oncogene like, G protein-coupled receptor)
- RAPH1 (Ras association (RalGDS/AF-6) and pleckstrin homology domains 1)
- GPR85 (G protein-coupled receptor 85)
- PLIN4 (perilipin 4)
- ADD2 (adducin 2)
- HCK (HCK proto-oncogene, Src family tyrosine kinase)
- PTK2B (protein tyrosine kinase 2 beta)
- GABRG1 (gamma-aminobutyric acid type A receptor subunit gamma1)
- BAIAP2L1 (BAR/IMD domain containing adaptor protein 2 like 1)
- PAQR8 (progestin and adipoQ receptor family member 8)
- CELSR1 (cadherin EGF LAG seven-pass G-type receptor 1)
- CLDN20 (claudin 20)
- PTPRR (protein tyrosine phosphatase receptor type R)
- OR13C2 (olfactory receptor family 13 subfamily C member 2)
- CNNM4 (cyclin and CBS domain divalent metal cation transport mediator 4)

Genes annotated directly: is active in, IBA | located in, TAS; IEA (150):
SLC27A6 TRPM5 OR56A4 ALPG CD300LD OR51L1 OR1E1 OR2S2 NPBWR1 PLXNA3 OR2J1 EPHB6 DGKA OR51D1 OR2T4 OR2B11 OR10G4 OR10G7 OR8D1 S1PR5 CD300LF OR2T1 OR7D4 NTM OR1C1
VANGL2 SYK EPS15L1 PLEKHA2 PLCD3 OR4C12 OR6P1 SEMA7A GPNMB OR2L13 OR51E1 TRPC7 TNFRSF12A RAB3D SEMA6D OR10A6 SYT1 ROBO3 SLC4A10 P2RY10 OR8U8 OR1D5 OR13C3 OR2A1 SLC4A9
OR5K1 P2RY14 KCNJ16 PLXNA4 RASGRF2 FOLR2 OR5AL1 LSAMP CYSLTR2 RHOC IRS1 GABRR3 RAP1A OR4F17 SIGLEC15 KIR2DS2 PLCD1 OR4L1 OR2J2 ABHD17B IFITM2 MYO6 OR2M2 RXFP2 EPHA10
CEACAM6 ADGRE3 OR8B3 OR5D14 ALDH3B1 EPN1 RAB3A OR3A1 OR6F1 LY6H CD300A PILRA RRAS OR10S1 RXFP1 SSTR1 TAS1R2 P2RY13 EPHA6 RXFP4 NRN1 ANO3 OR7G2 MUC21 OR4Q3
QRFPR EFNA2 OR2W1 NRN1L LYPD5 OR52B6 SLC27A2 OR51B5 ABCC9 OR2J3 PLPPR4 OR7C1 GPR27 CNTN5 RHOH KIR2DL2 NPBWR2 CLCA1 CHRNB2 OR14A2 SLC6A15 PLXNB3 OR8K3 OR2W3 TMC6
OR4D2 GRB2 TAS1R1 CD300LB OR10G3 FCAMR IRS2 SLC27A4 SLC5A9 RHOF OR10H5 SLC6A20 CD300E DLL4 GPR150 RHOG GNRHR2 OR10H2 OR14J1 PROKR1 OR5P3 OR2M7 EDAR OR2F1 LRP2

Genes annotated directly: located in, TAS; ISS; IEA (42):
RGS6, GRK2, SDK2, TEX101, KCNC2, AP2S1, SHH, XPNPEP2, EXOC7, KCNS2, SPNS2, GPHN, STING1, GFRA1, LYPD8, GP2, PLCH2, ATP4B, SVIP, CACNG8, LY6K, KCNG1, DIAPH1, NLGN4Y, MICB,
GNAL, KCNB2, NAALAD2, CADM2, SDC3, BSND, DIO1, KCNU1, KCNF1, FXYD7, SDK1, FXYD4, LGR6, KCNAB2, KCND1, NIPA1, KCNG2

Genes annotated directly: is active in, IBA | located in, TAS; ISS; IEA (35):
ABCG5, ABCG8, AGRN, ALPI, CHRNA4, CHRNB3, CPNE6, EMB, ENTPD8, GABRA2, GDE1, GPR83, KCNH3, KCNH6, KCNH7, KCNJ4, KCNK10, KIRREL2, LIN7A, LIN7B, LY6E, NLGN3, NOTCH1, NOX3, OR2C1,
PLXNA2, PLXND1, PRSS41, RAB5C, RHOV, SCTR, SLC38A5, SNAP25, SYTL4, UNC5A

Genes annotated directly: is active in, IBA | located in, IDA; TAS; IEA (20):
- CEACAM7 (CEA cell adhesion molecule 7)
- CHRND (cholinergic receptor nicotinic delta subunit)
- GABRG3 (gamma-aminobutyric acid type A receptor subunit gamma3)
- IL15RA (interleukin 15 receptor subunit alpha)
- KEL (Kell metallo-endopeptidase (Kell blood group))
- KIT (KIT proto-oncogene, receptor tyrosine kinase)
- LAT2 (linker for activation of T cells family member 2)
- LINGO1 (leucine rich repeat and Ig domain containing 1)
- LPAR4 (lysophosphatidic acid receptor 4)
- MLNR (motilin receptor)
- MMP25 (matrix metallopeptidase 25)
- PALS1 (protein associated with LIN7 1, MAGUK p55 family member)
- PANX2 (pannexin 2)
- RASGRP1 (RAS guanyl releasing protein 1)
- RHOA (ras homolog family member A)
- RND1 (Rho family GTPase 1)
- SIGLEC14 (sialic acid binding Ig like lectin 14)
- SLC13A3 (solute carrier family 13 member 3)
- SLC4A2 (solute carrier family 4 member 2)
- TAS1R3 (taste 1 receptor member 3)

Genes annotated directly: is active in, IBA | located in, IDA; ISS; IEA (6):
ADD3, CLDN2, EHD1, KCNT1, MYO1B, PACSIN2

Genes annotated directly: is active in, IEA (6):
BMP2, LARGE1, TUBA1A, AFAP1, GCG, UMOD

Genes annotated directly: is active in, IBA | located in, TAS; IEA; ISS (5):
- ADCY7 (adenylate cyclase 7)
- EPHA8 (EPH receptor A8)
- ADCY5 (adenylate cyclase 5)
- SLC6A11 (solute carrier family 6 member 11)
- SLC6A12 (solute carrier family 6 member 12)

Genes annotated directly: located in, IDA; IEA (28):
PARVB, ENOX1, COL6A2, ENO2, PRAME, HSPB1, GPR148, SWAP70, APOLD1, ARHGAP22, GPR156, ADA, GJC2, RAB25, DDI2, CRYAB, GRB7, CTTN, TBC1D30, S100A6, MIEN1, TNFSF13B, SYMPK, ENOX2, AHNAK2,
AAMP, PALM2AKAP2, LPP

Genes annotated directly: located in, IDA; TAS (11):
- MCEMP1 (mast cell expressed membrane protein 1)
- SNTB2 (syntrophin beta 2)
- KANK1 (KN motif and ankyrin repeat domains 1)
- SNTG2 (syntrophin gamma 2)
- LAMTOR1 (late endosomal/lysosomal adaptor, MAPK and MTOR activator 1)
- DAB2 (DAB adaptor protein 2)
- ASGR2 (asialoglycoprotein receptor 2)
- TXNDC11 (thioredoxin domain containing 11)
- LRFN2 (leucine rich repeat and fibronectin type III domain containing 2)
- B2M (beta-2-microglobulin)
- SDC2 (syndecan 2)

Genes annotated directly: is active in, IBA | located in, IDA; TAS (7):
ATP12A, BIN2, CLTA, EPB41L1, KCNH8, SCUBE3, SLC5A12

Genes annotated directly: is active in, IBA | located in, IDA; TAS; ISS; IEA (4):
- ANO2 (anoctamin 2)
- CHRNA5 (cholinergic receptor nicotinic alpha 5 subunit)
- NTNG1 (netrin G1)
- SLC38A3 (solute carrier family 38 member 3)

Genes annotated directly: located in, IDA; TAS; IEA (11):
- KCNS3 (potassium voltage-gated channel modifier subfamily S member 3)
- PARD6A (par-6 family cell polarity regulator alpha)
- CDH6 (cadherin 6)
- MSLN (mesothelin)
- DOK3 (docking protein 3)
- ERBIN (erbb2 interacting protein)
- BLNK (B cell linker)
- CD109 (CD109 molecule)
- TNFRSF11A (TNF receptor superfamily member 11a)
- CD200R1 (CD200 receptor 1)
- CDH4 (cadherin 4)

Genes annotated directly: located in, TAS; ISS (4):
RAB14, ACTB, ACTG1, GRIP1

Genes annotated directly: located in, IDA; ISS; IEA (6):
- EPB41L5 (erythrocyte membrane protein band 4.1 like 5)
- BFSP1 (beaded filament structural protein 1)
- SHANK1 (SH3 and multiple ankyrin repeat domains 1)
- AAK1 (AP2 associated kinase 1)
- POPDC1 (popeye domain cAMP effector 1)
- GLDN (gliomedin)

Genes annotated directly: is active in, ISS; IBA; IEA | located in, ISS; IEA (4):
ADGRG5, TAAR9, XKR6, XKR7

Genes annotated directly: is active in, IBA | located in, IEA; ISS (9):
- CELSR2 (cadherin EGF LAG seven-pass G-type receptor 2)
- PCDH19 (protocadherin 19)
- PCDHB8 (protocadherin beta 8)
- SCARA5 (scavenger receptor class A member 5)
- SLC6A18 (solute carrier family 6 member 18)
- STOML1 (stomatin like 1)
- TMC1 (transmembrane channel like 1)
- TMC2 (transmembrane channel like 2)
- TMPRSS11E (transmembrane serine protease 11E)

Shown not to apply (7):
- AQP1 : located in, IDA PMID:7544358
- CLTCL1 (clathrin heavy chain like 1): located in, IDA PMID:20065094
- GPER1 : located in, IDA PMID:15705806
- LANCL1 : located in, IDA PMID:10944443
- SLC22A5 : located in, IDA PMID:17509700
- SPARC : located in, IDA PMID:1737102
- TMEM192 (transmembrane protein 192): located in, IDA PMID:22736246

Complexes and other annotated entities (156):
- IgA1 - Ig kappa immunoglobulin complex, constant regions: located in, NAS PMID:20176268
- Cyclin Y-CDK16 complex: located in, IDA PMID:19524571
- Annexin A2 - S100-A10 complex: located in, IDA PMID:3126079
- 3M complex: located in, IDA PMID:31343991
- mTNF-TNR1A receptor-ligand core complex, BIRC2 variant: located in, NAS PMID:33495445
- Interleukin-5 receptor-ligand complex: located in, NAS PMID:1495999
- Alpha-beta T cell receptor complex, TRBC2 variant: located in, IDA PMID:31461748
- IgG4 - Ig lambda 2 immunoglobulin complex, constant regions: located in, NAS PMID:20176268
- ATP10D: is active in, IBA | located in, IDA; IDA PMID:25947375; EXP PMID:30530492; TAS; 1 more
- IgG3 - Ig lambda 7 immunoglobulin complex, constant regions: located in, NAS PMID:20176268
- IgM - Ig lambda 3 immunoglobulin complex, constant regions: located in, NAS PMID:20176268
- Interleukin-17A-F receptor-ligand complex: located in, NAS PMID:36260993
- IgG1 - Ig lambda 3 immunoglobulin complex, constant regions: located in, NAS PMID:20176268
- sTNF-TNR1A receptor-ligand core complex, BIRC2 variant: located in, NAS PMID:33495445
- Lymphotoxin-alpha-TNFRSF1A receptor complex: located in, IPI PMID:8387891
- IgG3 - Ig lambda 2 immunoglobulin complex, constant regions: located in, NAS PMID:20176268
- Interleukin-17C receptor-ligand complex: located in, NAS PMID:34293699
- Voltage-gated potassium channel complex variant 2: located in, IMP PMID:25281747
- TLR2-TLR6 toll-like receptor complex: is active in, IDA PMID:20406817 | located in, NAS PMID:33576548
- Vacuolar proton translocating ATPase complex, ATP6V0A3 variant: located in, NAS PMID:32001091
- ATP8A2: is active in, IBA | located in, IDA; IDA PMID:20947505; IDA PMID:26567335; IEA
- IgD - Ig lambda 6 immunoglobulin complex, constant regions: located in, NAS PMID:20176268
- Dystrophin glycoprotein complex, retinal outer plexiform layer variant: located in, NAS PMID:19899002
- Interleukin-1 beta ligand-decoy receptor type 2 complex: located in, NAS PMID:23847621
- ATP8A1: is active in, IBA | located in, IDA PMID:20947505; IDA PMID:20961850; EXP PMID:21914794; TAS; 1 more
- Lymphotoxin-alpha-beta-LTBR receptor complex: located in, IPI PMID:33824270
- Phagocyte NADPH oxidase complex, RAC2 variant: located in, NAS PMID:27048830
- IgG2 - Ig lambda 2 immunoglobulin complex, constant regions: located in, NAS PMID:20176268
- ATP11A: is active in, IBA | located in, EXP PMID:21914794; IDA PMID:25315773; EXP PMID:25947375; IDA PMID:26567335; 4 more
- IgE - Ig lambda 3 immunoglobulin complex, constant regions: located in, NAS PMID:20176268
- TNFSF14-TNFRSF14 receptor complex: located in, IPI PMID:34709351
- Interleukin-6-mIL6R-mIL6ST receptor-ligand classical signalling complex: located in, NAS PMID:36930708
- Amyloid-beta protein 40/42 complex: located in, NAS PMID:18568035
- Gamma-delta T cell receptor complex, TRGC1 variant: located in, NAS PMID:30976362
- TLR1-TLR10 toll-like receptor complex: located in, NAS PMID:33576548
- B-T lymphocyte attenuator, BTLA-TNFRSF14 complex: located in, IDA PMID:16169851
- ATP8B2: is active in, IBA | located in, IDA; IDA PMID:20947505; IDA PMID:20961850; IDA PMID:25315773; 2 more
- IgG1 - Ig lambda 2 immunoglobulin complex, constant regions: located in, NAS PMID:20176268
- Phagocyte NADPH oxidase complex, RAC1 variant: located in, NAS PMID:27048830
- HAS1 hyaluronan biosynthesis complex: located in, IPI PMID:25795779
- ESCRT-III complex: located in, IDA PMID:24878737
- IgE - Ig lambda 2 immunoglobulin complex, constant regions: located in, NAS PMID:20176268
- IgA2 - Ig lambda 6 immunoglobulin complex, constant regions: located in, NAS PMID:20176268
- IgA2 - Ig kappa immunoglobulin complex, constant regions: located in, NAS PMID:20176268
- VPS4A/B complex: located in, NAS PMID:19234443
- ZNT1 proton-coupled zinc antiporter homodimer: located in, IDA PMID:31471319
- TLR1-TLR2 toll-like receptor complex: located in, NAS PMID:16893894
- IgA2 - Ig lambda 1 immunoglobulin complex, constant regions: located in, NAS PMID:20176268
- Amyloid-beta protein 42 oligomeric complex: colocalizes with, IDA PMID:23386614 | located in, NAS PMID:18568035
- IgM - Ig lambda 7 immunoglobulin complex, constant regions: located in, NAS PMID:20176268
- Interleukin-25 receptor-ligand complex: located in, NAS PMID:28254169
- Interleukin-17F receptor-ligand complex: located in, NAS PMID:36260993
- TGF-beta-1-TGFR complex: located in, NAS PMID:20207738
- sTNF-TNR1A receptor-ligand core complex, BIRC3 variant: located in, NAS PMID:33495445
- IgD - Ig lambda 3 immunoglobulin complex, constant regions: located in, NAS PMID:20176268
- Membrane bound interleukin-6 mIL6R receptor-ligand cluster-signalling complex: located in, NAS PMID:36930708
- IgD - Ig kappa immunoglobulin complex, constant regions: located in, NAS PMID:20176268
- IgG4 - Ig kappa immunoglobulin complex, constant regions: located in, NAS PMID:20176268
- ATP8B1: is active in, IBA | located in, IDA; NAS PMID:12880872; EXP PMID:17948906; IDA PMID:20947505; 5 more
- Amyloid-beta protein 40 complex: located in, NAS PMID:18568035
- Soluble tumor necrosis factor complex: located in, NAS PMID:20194223
- Gamma-secretase complex, APH1A-PSEN1 variant: located in, IDA PMID:15274632
- USP12-WDR20 deubiquitinase complex: located in, NAS PMID:30466959
- ATP8B4: is active in, IBA | located in, IDA PMID:20947505; IDA PMID:20961850; TAS; IEA
- Inward rectifier potassium channel 13 complex: located in, IPI PMID:9620703
- IgG1 - Ig kappa immunoglobulin complex, constant regions: located in, NAS PMID:20176268
- IgG4 - Ig lambda 1 immunoglobulin complex, constant regions: located in, NAS PMID:20176268
- TLR4-TLR6 toll-like receptor complex: located in, NAS PMID:33576548
- ZNT1-ZNT2 proton-coupled zinc antiporter complex: located in, IDA PMID:31471319
- IgA2 - Ig lambda 7 immunoglobulin complex, constant regions: located in, NAS PMID:20176268
- Membrane attack complex: located in, NAS PMID:30552328
- Prolow-density lipoprotein receptor-related protein 1 complex: located in, NAS PMID:26005850
- Interleukin-17B receptor-ligand complex: located in, NAS PMID:30770417
- IgG3 - Ig lambda 6 immunoglobulin complex, constant regions: located in, NAS PMID:20176268
- Interleukin-13 receptor-ligand alpha 1 complex: located in, IPI PMID:18243101
- TNFSF14-LTBR receptor complex: located in, IPI PMID:25087510
- TLR2-TLR10 toll-like receptor complex: located in, NAS PMID:33576548
- Lymphotoxin-alpha-TNFRSF14 receptor complex: located in, IPI PMID:9462508
- IgG2 - Ig kappa immunoglobulin complex, constant regions: located in, NAS PMID:20176268
- IgE - Ig lambda 1 immunoglobulin complex, constant regions: located in, NAS PMID:20176268
- Amyloid-beta protein 40 oligomeric complex: located in, NAS PMID:18568035
- NMDA receptor complex, GluN1-GluN2B: located in, NAS PMID:34321660
- IgA1 - Ig lambda 7 immunoglobulin complex, constant regions: located in, NAS PMID:20176268
- Interleukin-17A receptor-ligand complex: located in, NAS PMID:36260993
- HAS2 hyaluronan biosynthesis complex: located in, IPI PMID:25795779
- mTNF-TNR1B receptor-ligand core complex, BIRC3 variant: located in, NAS PMID:21081755
- Lymphotoxin-alpha-TNFRSF1B receptor complex: located in, NAS PMID:21081755
- NMDA receptor complex, GluN1-GluN2C: located in, NAS PMID:36309015
- Gamma-delta T cell receptor complex, TRGC2 variant: located in, NAS PMID:30976362
- Dystrophin glycoprotein complex, CNS variant: located in, NAS PMID:19899002
- hsa-miR-124-3p: located in, ISS (part of bone marrow macrophage)
- TGF-beta-3-TGFR complex: located in, NAS PMID:18243111
- IgD - Ig lambda 7 immunoglobulin complex, constant regions: located in, NAS PMID:20176268
- Dystrophin glycoprotein complex, neuromuscular junction variant: located in, NAS PMID:19899002
- Interleukin-21 receptor-ligand complex: located in, IPI PMID:37339051
- mTNF-TNR1A receptor-ligand core complex, BIRC3 variant: located in, NAS PMID:33495445
- AHNAK - Annexin A2 - S100-A10 complex: located in, IDA PMID:3126079
- Amyloid-beta protein 42 complex: located in, NAS PMID:18568035
- IgG2 - Ig lambda 7 immunoglobulin complex, constant regions: located in, NAS PMID:20176268
- Cyclin Y-CDK14 complex: located in, IDA PMID:19524571
- Interleukin-23 receptor-ligand complex: located in, IPI PMID:11114383
- ZNT1-ZNT4 proton-coupled zinc antiporter complex: located in, IDA PMID:25657003
- Vacuolar proton translocating ATPase complex, ATP6V0A4 variant: located in, NAS PMID:32001091
- Interleukin-1 alpha decoy receptor-ligand type 2 complex: located in, NAS PMID:23847621
- IgE - Ig lambda 6 immunoglobulin complex, constant regions: located in, NAS PMID:20176268
- HAS3 hyaluronan biosynthesis complex: located in, IPI PMID:25795779
- HAS1-HAS2 hyaluronan biosynthesis complex: located in, IPI PMID:25795779
- IgG1 - Ig lambda 7 immunoglobulin complex, constant regions: located in, NAS PMID:20176268
- Granulocyte-macrophage colony-stimulating factor-receptor complex: located in, NAS PMID:1702217
- Dystrophin glycoprotein complex, skeletal muscle variant: located in, NAS PMID:19899002
- TGF-beta-2-TGFR complex: located in, NAS PMID:20207738
- Amiloride-sensitive sodium channel complex, alpha-beta-gamma: located in, NAS PMID:24419567
- Phagocyte NADPH oxidase complex, RAC3 variant: located in, NAS PMID:27048830
- GPR88-Gi1 signaling complex: located in, IPI PMID:35501348
- IgD - Ig lambda 1 immunoglobulin complex, constant regions: located in, NAS PMID:20176268
- mTNF-TNR1B receptor-ligand core complex, BIRC2 variant: located in, NAS PMID:21081755
- Transmembrane tumor necrosis factor complex: located in, NAS PMID:20194223
- IgG3 - Ig lambda 3 immunoglobulin complex, constant regions: located in, NAS PMID:20176268
- Amyloid-beta protein 40/42 oligomeric complex: located in, NAS PMID:18568035
- IgG4 - Ig lambda 3 immunoglobulin complex, constant regions: located in, NAS PMID:20176268
- IgM - Ig lambda 2 immunoglobulin complex, constant regions: located in, NAS PMID:20176268
- IgG3 - Ig lambda 1 immunoglobulin complex, constant regions: located in, NAS PMID:20176268
- IgA1 - Ig lambda 6 immunoglobulin complex, constant regions: located in, NAS PMID:20176268
- Dystrophin glycoprotein complex, retinal inner limiting membrane variant: located in, NAS PMID:19899002
- IgE - Ig kappa immunoglobulin complex, constant regions: located in, NAS PMID:20176268
- IgG2 - Ig lambda 6 immunoglobulin complex, constant regions: located in, NAS PMID:20176268
- Amiloride-sensitive sodium channel complex, delta-alpha-beta-gamma: located in, NAS PMID:24419567
- IgE - Ig lambda 7 immunoglobulin complex, constant regions: located in, NAS PMID:20176268
- IgM - Ig lambda 1 immunoglobulin complex, constant regions: located in, NAS PMID:20176268
- NMDA receptor complex, GluN1-GluN2A-GluN2B: located in, ISS
- IgA2 - Ig lambda 3 immunoglobulin complex, constant regions: located in, NAS PMID:20176268
- HAS2-HAS3 hyaluronan biosynthesis complex: located in, IPI PMID:25795779
- NALCN channelosome complex: located in, NAS PMID:34929720
- IgA1 - Ig lambda 1 immunoglobulin complex, constant regions: located in, NAS PMID:20176268
- IgG1 - Ig lambda 1 immunoglobulin complex, constant regions: located in, NAS PMID:20176268
- IgG2 - Ig lambda 3 immunoglobulin complex, constant regions: located in, NAS PMID:20176268
- IgG4 - Ig lambda 6 immunoglobulin complex, constant regions: located in, NAS PMID:20176268
- HAS1-HAS3 hyaluronan biosynthesis complex: located in, IPI PMID:25795779
- LY96-TLR4 toll-like receptor complex: located in, NAS PMID:33576548
- IgM - Ig lambda 6 immunoglobulin complex, constant regions: located in, NAS PMID:20176268
- IgG1 - Ig lambda 6 immunoglobulin complex, constant regions: located in, NAS PMID:20176268
- SMARCA3 - Annexin A2 - S100-A10 complex: located in, NAS PMID:3126079
- IgA2 - Ig lambda 2 immunoglobulin complex, constant regions: located in, NAS PMID:20176268
- IgA1 - Ig lambda 2 immunoglobulin complex, constant regions: located in, NAS PMID:20176268
- NMDA receptor complex, GluN1-GluN2D: located in, NAS PMID:36959261
- sTNF:TNR1B receptor-ligand complex: located in, IPI PMID:21081755
- ATP10A: is active in, IBA | located in, IDA PMID:25947375; EXP PMID:30530492; TAS; IEA
- IgG2 - Ig lambda 1 immunoglobulin complex, constant regions: located in, NAS PMID:20176268
- GNAI1-RGS14, Gi-signalling regulatory complex: located in, IPI PMID:11976690
- Amiloride-sensitive sodium channel complex, delta-beta-gamma: located in, NAS PMID:24419567
- ATP11C (ATPase phospholipid transporting 11C (ATP11C blood group)): is active in, IBA | located in, IDA PMID:21914794; IDA PMID:25315773; IDA PMID:26567335; TAS; 1 more
- CD94-NKG2A natural killer receptor complex: located in, IDA PMID:18448674
- IgM - Ig kappa immunoglobulin complex, constant regions: located in, NAS PMID:20176268
- IgD - Ig lambda 2 immunoglobulin complex, constant regions: located in, NAS PMID:20176268
- IgG4 - Ig lambda 7 immunoglobulin complex, constant regions: located in, NAS PMID:20176268
- ZNT10 calcium-coupled manganese antiporter homodimer: located in, IDA PMID:25319704
